GO term: histone H3K14ub reader activity
Species: Bos taurus
Database: Gene Ontology annotations
Description: A histone reader that recognizes a histone H3 ubiquitinated at lysine 14.
Identifier: GO:0140258
Synonyms: H3-K14ub reader activity
Parent terms: is a histone H3 reader activity
Aspect: molecular function
Evidence codes: IEA electronic annotation; ISS sequence or structural similarity

Genes annotated directly (3):
- SUV39H2 (SUV39H2 histone lysine methyltransferase): enables, ISS
- DNMT1 (DNA methyltransferase 1): enables, ISS
- SUV39H1 (SUV39H1 histone lysine methyltransferase): enables, IEA; ISS
